Set: Pseudohyperkalemia Cardiff
Species: Homo sapiens
Database: Harmonizome dataset DisGeNET Gene-Disease Associations
Link: https://www.disgenet.org/browser/0/1/0/C1861453
Set type: disease
Association: gene-disease associations curated from genetic association studies
Measurement: genetic association by data aggregation from genome-wide association and other genetic association studies

Genes (194):
A2ML1, ABCB11, ADIPOQ, AFP, AGTR1, AICDA, AKT3, ANGPT2, APOA1, APOB, APOE, APP, AQP4, ARG1, ATM, BCL2, BCL2A1, BCL6, BGN, CAD, CASP1, CCL22, CCL4, CCR5, CD14,
CD24, CD247, CD27, CD34, CD38, CD69, CHI3L1, CISD3, CLTC, CMKLR1, CNR1, CNR2, CPT1A, CRP, CSF2, CST3, CTLA4, CXCL10, CXCL11, CXCR2, CXCR3, CYBRD1, CYP2E1, CYP2R1, DBP,
DDX5, DPP4, EIF2AK3, EPO, ETFA, ETV6, FBL, FBP1, FCAR, FOXM1, GALNT8, GDF15, GEM, GGT1, GGTLC3, GHRL, GOLM1, GOT1, GOT2, GPC3, GPT, HAMP, HBB, HFE, HLA-A,
HLA-B, HLA-C, HLA-DQA1, HLA-DQA2, HLA-DRB1, IER3, IFIH1, IFNA1, IFNA13, IFNA2, IFNB1, IFNG, IFNL1, IFNL2, IFNL3, IFNL4, IFNLR1, IGF1, IGF1R, IL10, IL10RA, IL15, IL17A, IL21, IL21R,
IL22, IL4, IL5, IL6, IMPDH2, ITGAE, ITPA, JUN, KDR, KIR3DL1, KLF12, L1CAM, LAG3, LALBA, LAMC2, LBP, LEP, LGALS3BP, LGALS9, LPL, MAVS, MBL2, MBOAT7, MTHFR, MTTP,
MUC1, MX1, NCAM1, NR0B2, NR1D2, NUDT1, OGG1, PAEP, PECAM1, PIK3R2, PLAAT4, PLIN2, PNPLA3, POLG2, PPP2CA, PTPA, RALGAPB, RARRES2, RBM45, RBP4, RIGI, RIT2, RNF34, RNF7, RTEL1,
SCARB1, SEMA3C, SEMA5A, SEMA6D, SIKE1, SLC17A5, SLC2A1, SLC33A1, SLC40A1, SLC4A1, SLC4A11, SLC6A4, SMAD4, SOCS1, SOCS3, SPEN, SPP1, STAT1, STOM, TAPBP, TBK1, TBX21, TGFA, TGFB1, TLL1,
TLR2, TLR3, TLR4, TLR7, TLR8, TM6SF2, TNF, TNFRSF1A, TNFRSF9, TNFSF4, TP53, TRAF6, UGT1A1, USP18, VCAM1, VDR, VEGFA, VPS51, WDHD1
